Organism: Dictyostelium discoideum
Source: Gene Ontology annotations
Aspect: biological process
Evidence codes: IBA biological aspect of ancestor

Genes annotated directly (1):
- naglu (hypothetical protein): involved in, IBA

GO term: heparin proteoglycan metabolic process
The chemical reactions and pathways involving heparin proteoglycans, which consist of a core protein linked to a heparin glycosaminoglycan. The heparin chain is composed of the repeating disaccharide unit beta-(1,4)-N-acetyl-D-glucosamine-alpha-(1,4)-hexuronic acid, the former being either sulfated or deacetylated on its amino group as well as sulfated on one of its hydroxyl groups, and the latter being e a mixture of sulfated and nonsulfated D-glucuronic and L-iduronic acids. Heparin is similar to heparan sulfate but it contains more N-sulfate and O-sulfate groups. Heparin proteoglycans are stored selectively in the secretory granules of mammalian mast cells.
Identifier: GO:0030202
Synonyms: heparin metabolism
Parent terms: is a proteoglycan metabolic process
